Relapsing polychondritis
Homo sapiens, Enrichr library Rare Diseases GeneRIF Gene Lists

Set type: genes associated with a disease
Resource: https://www.ncbi.nlm.nih.gov/gene/about-generif

Genes (12):
NTRK1 TREM1 HLA-DQB1 HLA-B BRCA1 BRCA2 HLA-DRB1 CXCL8 CCL4 MGP RAB29 CCL2
